# Enlarged Uterus MP:0004906

Organism: Mus musculus
Source: Enrichr library MGI Mammalian Phenotype Level 4 2024
Set type: genes associated with a phenotype
Resource: http://www.informatics.jax.org/

Genes (55):
Agpat2, Angptl3, Anxa1, Bfsp1, Btbd17, Btg1, Btg2, Cables1, Canx, Casr, Ccbe1, Cdh5, Chst10, Cnga3, Cxcl12, Cxcl17, Cyp11b1, Dhx58, Dnm2, Dock4, Efna5, Epha1, Esr1, Fam199x, Fat3,
Fcrla, Fshr, Gjb4, Gna15, Igf2r, Lgr4, Lhfpl2, Loricrin, Marchf3, Med1, Mical2, Niban1, Nme1-nme2, Nphp1, Panx2, Papolb, Pbld1, Ppp4r3b, Prdm8, Prss33, Ptpn14, Rpe, Slc17a8, Slitrk2, Sox4,
Syngr1, Tiparp, Tlr4, VNN3P, ZNF644
